Organism: Mus musculus
Source: Mouse Genome Informatics, Mammalian Phenotype annotations of single-gene genotypes

Genes whose perturbation gives this phenotype (5):
- Pign (phosphatidylinositol glycan anchor biosynthesis, class N): Pign<m1Nisw>/Pign<m1Nisw> PMID:23213481
- Otx2 (orthodenticle homeobox 2): Otx2<tm12.1Asim>/Otx2<tm11Asim> PMID:24234651
- Erf (Ets2 repressor factor): Erf<tm1Gmav>/Erf<tm1Gmav> PMID:17502352
- Hsd17b7 (hydroxysteroid (17-beta) dehydrogenase 7): Hsd17b7<tm1Gibo>/Hsd17b7<tm1Gibo> PMID:18669642
- Ccnf (cyclin F): Ccnf<tm1.1Sje>/Ccnf<tm1.1Sje> PMID:14993286

Phenotype: midbrain hypoplasia
decrease in the number of normal cells in normal arrangement in the midbrain, typically resulting in decreased size
Identifier: MP:0012090
Synonyms: hypoplastic mesencephalon; hypoplastic midbrain; mesencephalon hypoplasia
Parent terms: is a decreased midbrain size
